Organism: Homo sapiens
Source: Probes & Drugs

Targets (9):
- PMP22 (peripheral myelin protein 22): biochemical pActivity 4.07
- CYP3A4 (cytochrome P450 family 3 subfamily A member 4): biochemical pActivity 4.9
- CHRM1 (cholinergic receptor muscarinic 1): biochemical pActivity 6.95
- APEX1 (apurinic/apyrimidinic endodeoxyribonuclease 1): biochemical pActivity 4.45
- LMNA (lamin A/C): biochemical pActivity 5.08
- NFO: biochemical pActivity 4.5
- MAPT (microtubule associated protein tau): biochemical pActivity 4.75
- MAPK1 (mitogen-activated protein kinase 1): biochemical pActivity 4.7
- CFTR (CF transmembrane conductance regulator): potentiator

Compound: CBIQ
